Organism: Arabidopsis thaliana
Source: Gene Ontology annotations
Aspect: biological process
Evidence codes: IEA electronic annotation; IMP mutant phenotype

Genes annotated directly (8):
- NRT1.6 (nitrate transporter 1.6): acts upstream of or within, IMP PMID:19050168
- AT1G10747 (maternally expressed family protein): involved in, IMP PMID:24723605; IEA
- YDA (Protein kinase superfamily protein): involved in, IMP PMID:14718171
- AT1G10745 (maternally expressed family protein): involved in, IMP PMID:24723605; IEA
- RSY3 (Adenine nucleotide alpha hydrolases-like superfamily protein): acts upstream of or within, IMP PMID:12068112
- SSP (kinase with tetratricopeptide repeat domain-containing protein): acts upstream of or within, IMP PMID:19286558
- AT2G33160 (glycoside hydrolase family 28 protein / polygalacturonase (pectinase) family protein): acts upstream of or within, IMP PMID:23709666
- AT1G10717 (EMBRYO SURROUNDING FACTOR-like protein): involved in, IMP PMID:24723605; IEA

Genes annotated directly: involved in, IEA (11):
- AT1G10705 (miscRNA)
- AT1G10715 (EMBRYO SURROUNDING FACTOR-like protein)
- AT1G27135 (maternally expressed family protein)
- AT2G16225 (EMBRYO SURROUNDING FACTOR-like protein)
- AT2G16505 (maternally expressed family protein)
- AT2G16535 (maternally expressed family protein)
- AT2G29790 (maternally expressed family protein)
- AT2G41415 (maternally expressed family protein)
- AT4G15953 (maternally expressed family protein)
- AT5G50345 (maternally expressed family protein)
- AT5G61605 (EMBRYO SURROUNDING FACTOR-like protein)

GO term: suspensor development
The process whose specific outcome is the progression of the suspensor over time, from its formation to the mature structure. The suspensor is the extension at the base of the embryo that anchors the embryo in the embryo sac and pushes it into the endosperm.
Identifier: GO:0010098
Parent terms: is a plant gross anatomical part developmental process
